# regulation of glycogen biosynthetic process (GO:0005979)

Organism: Homo sapiens
Source: miEAA, GO Annotations indirect mature

microRNAs (214):
hsa-miR-188-3p hsa-miR-520f-5p hsa-miR-4301 hsa-miR-100-5p hsa-miR-493-3p hsa-miR-519c-5p hsa-miR-520g-3p hsa-miR-17-5p hsa-miR-575 hsa-miR-149-3p hsa-miR-25-3p hsa-miR-548t-5p hsa-miR-495-3p hsa-miR-6777-3p hsa-miR-3201 hsa-miR-133b hsa-miR-6509-3p hsa-miR-5197-3p hsa-miR-1228-3p hsa-miR-6504-5p hsa-miR-519d-3p hsa-miR-6867-3p hsa-miR-7110-3p hsa-miR-365a-3p hsa-miR-6503-3p
hsa-miR-658 hsa-miR-548az-5p hsa-miR-6764-3p hsa-miR-1976 hsa-miR-6792-3p hsa-miR-302b-3p hsa-miR-4689 hsa-miR-1260a hsa-miR-6833-3p hsa-miR-378b hsa-miR-3191-5p hsa-miR-6779-5p hsa-miR-1261 hsa-miR-20a-5p hsa-miR-196b-5p hsa-miR-551b-5p hsa-miR-3689b-3p hsa-miR-4784 hsa-miR-651-5p hsa-miR-542-3p hsa-miR-6848-3p hsa-miR-4446-5p hsa-miR-523-5p hsa-miR-1193 hsa-miR-6747-3p
hsa-miR-25-5p hsa-miR-99a-5p hsa-miR-670-3p hsa-miR-522-5p hsa-miR-6858-3p hsa-miR-4676-5p hsa-miR-7107-5p hsa-miR-3150b-3p hsa-miR-125a-5p hsa-miR-611 hsa-miR-496 hsa-miR-518d-5p hsa-miR-367-3p hsa-miR-10b-5p hsa-miR-138-5p hsa-miR-365b-3p hsa-miR-151b hsa-miR-19a-3p hsa-miR-654-3p hsa-miR-4691-5p hsa-miR-942-5p hsa-miR-2392 hsa-miR-363-3p hsa-miR-4684-3p hsa-miR-6817-3p
hsa-miR-378c hsa-miR-640 hsa-miR-106a-3p hsa-miR-302a-3p hsa-miR-1260b hsa-miR-552-5p hsa-miR-5685 hsa-miR-192-5p hsa-miR-382-3p hsa-miR-3064-5p hsa-miR-330-5p hsa-miR-4755-5p hsa-miR-92a-3p hsa-miR-637 hsa-miR-106b-5p hsa-miR-4287 hsa-miR-627-3p hsa-miR-1273h-5p hsa-miR-4742-3p hsa-miR-6887-3p hsa-miR-422a hsa-miR-377-5p hsa-miR-1470 hsa-miR-378h hsa-miR-126-3p
hsa-miR-6086 hsa-miR-6856-3p hsa-miR-4757-3p hsa-miR-494-3p hsa-miR-30b-3p hsa-miR-1238-3p hsa-miR-105-5p hsa-miR-4667-3p hsa-miR-708-5p hsa-miR-4266 hsa-miR-7113-3p hsa-miR-124-3p hsa-miR-660-3p hsa-miR-3689a-3p hsa-miR-4685-3p hsa-miR-6824-3p hsa-miR-518e-5p hsa-miR-185-5p hsa-miR-374b-5p hsa-miR-22-3p hsa-miR-4436b-5p hsa-miR-188-5p hsa-miR-26b-5p hsa-miR-1908-3p hsa-miR-4469
hsa-miR-6873-3p hsa-miR-526a-5p hsa-miR-6508-5p hsa-miR-518c-5p hsa-miR-4328 hsa-miR-92b-3p hsa-miR-4687-3p hsa-miR-3192-5p hsa-miR-155-5p hsa-miR-7974 hsa-miR-378a-3p hsa-miR-518f-5p hsa-miR-4665-3p hsa-miR-4433b-3p hsa-miR-6843-3p hsa-miR-32-5p hsa-miR-6507-5p hsa-miR-451a hsa-miR-378a-5p hsa-miR-143-3p hsa-miR-27a-5p hsa-miR-93-5p hsa-miR-378d hsa-miR-6780a-5p hsa-miR-4777-5p
hsa-miR-4791 hsa-miR-151a-5p hsa-miR-3143 hsa-miR-548n hsa-miR-193b-3p hsa-miR-302c-5p hsa-miR-1250-3p hsa-miR-4768-5p hsa-miR-1248 hsa-miR-520h hsa-miR-6888-5p hsa-miR-4690-3p hsa-miR-4638-3p hsa-miR-6515-3p hsa-miR-7851-3p hsa-miR-326 hsa-miR-302d-3p hsa-miR-378f hsa-miR-378e hsa-miR-6868-3p hsa-miR-4282 hsa-miR-206 hsa-miR-192-3p hsa-miR-3689c hsa-miR-5006-3p
hsa-miR-335-5p hsa-miR-4762-3p hsa-miR-34a-5p hsa-miR-3184-3p hsa-miR-520c-5p hsa-miR-302c-3p hsa-miR-3131 hsa-miR-6807-5p hsa-miR-148b-3p hsa-miR-6795-3p hsa-miR-4662a-5p hsa-miR-625-3p hsa-miR-378i hsa-miR-3156-3p hsa-miR-519a-5p hsa-miR-519b-5p hsa-miR-8067 hsa-miR-5193 hsa-miR-6749-3p hsa-miR-1237-3p hsa-miR-125b-5p hsa-miR-1236-3p hsa-miR-199a-3p hsa-miR-6790-3p hsa-miR-184
hsa-miR-409-3p hsa-miR-6826-3p hsa-miR-7853-5p hsa-miR-340-5p hsa-miR-5002-3p hsa-miR-20b-5p hsa-miR-642a-5p hsa-miR-1234-3p hsa-miR-6866-3p hsa-miR-490-3p hsa-miR-6821-3p hsa-miR-590-3p hsa-miR-185-3p hsa-miR-3973
